Phenotype: Diabetes mellitus
Species: Homo sapiens
Database: Human Phenotype Ontology gene annotations
Description: A group of abnormalities characterized by hyperglycemia and glucose intolerance.
Identifier: HP:0000819
Parent terms: is a Abnormality of the endocrine system; is a Glucose intolerance
Child terms with annotated genes: Insulin-resistant diabetes mellitus (34); Neonatal insulin-dependent diabetes mellitus (21); Diabetic ketoacidosis (21); Maturity-onset diabetes of the young (21); Type II diabetes mellitus (150); Type I diabetes mellitus (77)

Genes with this phenotype in their diseases (224):
- PEX1: Deafness-enamel hypoplasia-nail defects syndrome (ORPHA:3220, very frequent)
- MT-TC: MELAS syndrome (OMIM:540000)
- SLC25A4: Autosomal dominant progressive external ophthalmoplegia (ORPHA:254892, very rare)
- GJA1: Erythrokeratodermia variabilis (ORPHA:317, frequent)
- NDUFB3: Isolated complex I deficiency (ORPHA:2609, occasional)
- HNF1B: renal cysts and diabetes syndrome (OMIM:137920, frequent); 17q12 microdeletion syndrome (ORPHA:261265, frequent); HNF1B-related autosomal dominant tubulointerstitial kidney disease (ORPHA:93111, frequent)
- NDUFB9: Isolated complex I deficiency (ORPHA:2609, occasional)
- NOP10: Dyskeratosis congenita (ORPHA:1775, occasional)
- INS: maturity-onset diabetes of the young type 10 (OMIM:613370)
- NOTCH3: CADASIL (ORPHA:136, occasional)
- TERC: Dyskeratosis congenita (ORPHA:1775, occasional)
- POLG (DNA polymerase gamma, catalytic subunit): Autosomal dominant progressive external ophthalmoplegia (ORPHA:254892, very rare)
- ELMO2: Ramon syndrome (ORPHA:3019, occasional)
- HAMP: HJV or HAMP-related hemochromatosis (ORPHA:79230, frequent)
- MT-ND3 (mitochondrially encoded NADH dehydrogenase 3): Isolated complex I deficiency (ORPHA:2609, occasional)
- PARN (poly(A)-specific ribonuclease): Dyskeratosis congenita (ORPHA:1775, occasional)
- NDUFAF2 (NADH:ubiquinone oxidoreductase complex assembly factor 2): Isolated complex I deficiency (ORPHA:2609, occasional)
- ATRX (ATRX chromatin remodeler): Cushing disease (ORPHA:96253, frequent)
- RFX6: hypoplastic pancreas-intestinal atresia-hypoplastic gallbalder syndrome (OMIM:615710, 10/10)
- BMP6: Symptomatic form of HFE-related hemochromatosis (ORPHA:465508, occasional)
- MT-CO1: MELAS syndrome (OMIM:540000); MELAS (ORPHA:550, frequent)
- NDUFA11: Isolated complex I deficiency (ORPHA:2609, occasional)
- MT-ND1: Isolated complex I deficiency (ORPHA:2609, occasional); MELAS syndrome (OMIM:540000); MELAS (ORPHA:550, frequent)
- SMPD4: neurodevelopmental disorder with microcephaly, arthrogryposis, and structural brain anomalies (OMIM:618622, 2/19)
- NDUFA1: Isolated complex I deficiency (ORPHA:2609, occasional)
- NDUFAF4: Isolated complex I deficiency (ORPHA:2609, occasional)
- HJV: HJV or HAMP-related hemochromatosis (ORPHA:79230, frequent)
- MT-ATP6: MT-ATP6-related mitochondrial spastic paraplegia (ORPHA:320360, occasional)
- NDUFB10: Isolated complex I deficiency (ORPHA:2609, occasional)
- NUBPL: Isolated complex I deficiency (ORPHA:2609, occasional)
- DCAF17: Woodhouse-Sakati syndrome (OMIM:241080, 2/6)
- PNPLA2: neutral lipid storage myopathy (OMIM:610717, 1/3); Primary triglyceride deposit cardiomyovasculopathy (ORPHA:565612, frequent); Neutral lipid storage disease with myopathy (ORPHA:98908, occasional)
- PEX6: Deafness-enamel hypoplasia-nail defects syndrome (ORPHA:3220, very frequent)
- CCDC28B: Bardet-Biedl syndrome 1 (OMIM:209900, 7/22)
- RNASEH2C: Aicardi-Goutières syndrome (ORPHA:51, occasional)
- POC1A: short stature-onychodysplasia-facial dysmorphism-hypotrichosis syndrome (OMIM:614813, occasional)
- MT-TL2: MELAS syndrome (OMIM:540000)
- TP53: Adrenocortical carcinoma (ORPHA:1501, frequent); Cushing disease (ORPHA:96253, frequent); Familial pancreatic carcinoma (ORPHA:1333, occasional)
- CTRC: hereditary chronic pancreatitis (OMIM:167800); Autosomal dominant hereditary chronic pancreatitis (ORPHA:676, occasional)
- PPIB (peptidylprolyl isomerase B): Autosomal dominant optic atrophy, classic form (ORPHA:98673, very rare)
- WRN: Werner syndrome (OMIM:277700, 2/2)
- MT-ATP8: Kearns-Sayre syndrome (ORPHA:480, occasional)
- RNASEH2B: Aicardi-Goutières syndrome (ORPHA:51, occasional)
- PTRH2 (peptidyl-tRNA hydrolase 2): Infantile multisystem neurologic-endocrine-pancreatic disease (ORPHA:456312, frequent); neurologic, endocrine, and pancreatic disease, multisystem, infantile-onset 1 (OMIM:616263, very rare)
- SMAD4: Familial pancreatic carcinoma (ORPHA:1333, occasional)
- BRAF (B-Raf proto-oncogene, serine/threonine kinase): Cushing disease (ORPHA:96253, frequent)
- NDUFAF3: Isolated complex I deficiency (ORPHA:2609, occasional)
- EFL1: Shwachman-Diamond syndrome (ORPHA:811, very rare)
- CFTR: hereditary chronic pancreatitis (OMIM:167800)
- ACD: Dyskeratosis congenita (ORPHA:1775, occasional)
- NDUFV2: Isolated complex I deficiency (ORPHA:2609, occasional)
- PROK2: hypogonadotropic hypogonadism 4 with or without anosmia (OMIM:610628, 1/4)
- YIPF5: microcephaly, epilepsy, and diabetes syndrome 2 (OMIM:619278, 6/6)
- TTPA: Ataxia with vitamin E deficiency (ORPHA:96, occasional)
- HMGA2: 12q14 microdeletion syndrome (ORPHA:94063, occasional)
- HNF4A: Fanconi renotubular syndrome 4 with maturity-onset diabetes of the young (OMIM:616026, occasional)
- NDUFS1: Isolated complex I deficiency (ORPHA:2609, occasional)
- GYG1: Glycogen storage disease with severe cardiomyopathy due to glycogenin deficiency (ORPHA:263297)
- TIMMDC1: Isolated complex I deficiency (ORPHA:2609, occasional)
- LHX1 (LIM homeobox 1): 17q12 microdeletion syndrome (ORPHA:261265, frequent)
- LMNB2: lipodystrophy, partial, acquired, susceptibility to (OMIM:608709)
- POLG2: Autosomal dominant progressive external ophthalmoplegia (ORPHA:254892, very rare)
- HBB: Beta-thalassemia major (ORPHA:231214, occasional); Beta-thalassemia intermedia (ORPHA:231222, very rare); Unstable beta globin chain variant disease (ORPHA:231226, occasional)
- CTNNB1 (catenin beta 1): Adrenocortical carcinoma (ORPHA:1501, frequent)
- MT-ND2: Isolated complex I deficiency (ORPHA:2609, occasional)
- BBS2 (Bardet-Biedl syndrome 2): Bardet-Biedl syndrome 2 (OMIM:615981, 13/14)
- MT-TK (mitochondrially encoded tRNA lysine): MELAS syndrome (OMIM:540000)
- WAS: Wiskott-Aldrich syndrome (OMIM:301000, 1/2)
- NDUFS3: Isolated complex I deficiency (ORPHA:2609, occasional)
- RAC1: Microcephaly-corpus callosum and cerebellar vermis hypoplasia-facial dysmorphism-intellectual disability syndrome (ORPHA:500159, occasional)
- MT-TV: MELAS syndrome (OMIM:540000)
- NDUFV1: Isolated complex I deficiency (ORPHA:2609, occasional)
- SLC40A1: hemochromatosis type 4 (OMIM:606069, 1/20)
- NSMCE2: Seckel syndrome 10 (OMIM:617253)
- NDUFS8: Isolated complex I deficiency (ORPHA:2609, occasional)
- RRM2B: Kearns-Sayre syndrome (ORPHA:480, occasional); Autosomal dominant progressive external ophthalmoplegia (ORPHA:254892, very rare)
- LMNA: Familial partial lipodystrophy, Köbberling type (ORPHA:79084, very frequent); Autosomal semi-dominant severe lipodystrophic laminopathy (ORPHA:280365, very frequent); Familial partial lipodystrophy, Dunnigan type (ORPHA:2348, very frequent); 1 more
- FOXC2: Lymphedema-distichiasis syndrome (ORPHA:33001, occasional)
- PRKACA: pigmented nodular adrenocortical disease, primary, 4 (OMIM:615830)
- NR3C1 (nuclear receptor subfamily 3 group C member 1): Cushing disease (ORPHA:96253, frequent)
- CISD2: Wolfram syndrome (ORPHA:3463, very frequent); Wolfram syndrome 2 (OMIM:604928, 16/16)
- ABCB4: Low phospholipid-associated cholelithiasis (ORPHA:69663, very rare)
- LEMD3: 12q14 microdeletion syndrome (ORPHA:94063, occasional)
- TRPV6: Autosomal dominant hereditary chronic pancreatitis (ORPHA:676, occasional)
- IFIH1 (interferon induced with helicase C domain 1): Aicardi-Goutières syndrome (ORPHA:51, occasional)
- MT-TW: MELAS syndrome (OMIM:540000); MELAS (ORPHA:550, frequent)
- POLD1: mandibular hypoplasia-deafness-progeroid syndrome (OMIM:615381, 3/4)
- ZBTB20: Primrose syndrome (OMIM:259050, 4/8)
- ATM: ataxia telangiectasia (OMIM:208900); Ataxia-telangiectasia (ORPHA:100, frequent)
- PTF1A: pancreatic agenesis 2 (OMIM:615935, 14/14); permanent neonatal diabetes mellitus-pancreatic and cerebellar agenesis syndrome (OMIM:609069)
- PAX4: diabetic ketoacidosis (OMIM:612227)
- BLM (BLM RecQ like helicase): Bloom syndrome (ORPHA:125, occasional)
- HSPB8: myopathy, myofibrillar, 13, with rimmed vacuoles (OMIM:621078, 1/1)
- WFS1: Wolfram syndrome 1 (OMIM:222300, 20/20); Wolfram-like syndrome (OMIM:614296, 1/3); Wolfram syndrome (ORPHA:3463, very frequent); 1 more
- TERT: Adrenocortical carcinoma (ORPHA:1501, frequent); Dyskeratosis congenita (ORPHA:1775, occasional)
- NDUFA9: Isolated complex I deficiency (ORPHA:2609, occasional)
- TRMT10A: microcephaly, short stature, and impaired glucose metabolism 1 (OMIM:616033, 3/3); Primary microcephaly-mild intellectual disability-young-onset diabetes syndrome (ORPHA:391408, very frequent)
- WRAP53 (WD repeat containing antisense to TP53): Dyskeratosis congenita (ORPHA:1775, occasional)
- SBDS: Shwachman-Diamond syndrome (ORPHA:811, very rare)
- HFE: Symptomatic form of HFE-related hemochromatosis (ORPHA:465508, occasional); hemochromatosis type 1 (OMIM:235200)
- ARL6: Bardet-Biedl syndrome 1 (OMIM:209900, 7/22)
- GLIS3: neonatal diabetes mellitus with congenital hypothyroidism (OMIM:610199, 6/6)
- MT-TL1: MELAS syndrome (OMIM:540000); Kearns-Sayre syndrome (ORPHA:480, occasional); MELAS (ORPHA:550, frequent)
- FOXRED1: Isolated complex I deficiency (ORPHA:2609, occasional)
- NDUFAF8: Isolated complex I deficiency (ORPHA:2609, occasional)
- ADAR: Aicardi-Goutières syndrome (ORPHA:51, occasional)
- HLA-DQB1: Bullous pemphigoid (ORPHA:703, very frequent)
- MT-TQ: MELAS syndrome (OMIM:540000); MELAS (ORPHA:550, frequent)
- ZFYVE26: Kjellin syndrome (ORPHA:100996, occasional)
- BRCA1 (BRCA1 DNA repair associated): Familial pancreatic carcinoma (ORPHA:1333, occasional)
- PRKAR1A: Adrenocortical carcinoma (ORPHA:1501, frequent)
- AGPAT2: congenital generalized lipodystrophy type 1 (OMIM:608594, 17/28)
- NPM1: Dyskeratosis congenita (ORPHA:1775, occasional)
- RABL3: Familial pancreatic carcinoma (ORPHA:1333, occasional)
- MT-ND6: MELAS syndrome (OMIM:540000); MELAS (ORPHA:550, frequent)
- IGKC: Recurrent infections associated with rare immunoglobulin isotypes deficiency (ORPHA:183675, very rare)
- NDUFB11: Isolated complex I deficiency (ORPHA:2609, occasional)
- OPA1: Autosomal dominant optic atrophy, classic form (ORPHA:98673, very rare); Autosomal dominant optic atrophy plus syndrome (ORPHA:1215, very rare)
- ADRA2A: lipodystrophy, familial partial, type 8 (OMIM:620679, 3/3)
- ARHGEF15: brain small vessel disease 5 with osteoporosis (OMIM:621331, 1/7)
- RNASEH2A (ribonuclease H2 subunit A): Aicardi-Goutières syndrome (ORPHA:51, occasional)
- DKC1: Dyskeratosis congenita (ORPHA:1775, occasional)
- CTNS: nephropathic cystinosis (OMIM:219800, 6/13)
- GJB3: Erythrokeratodermia variabilis (ORPHA:317, frequent)
- GJB4: Erythrokeratodermia variabilis (ORPHA:317, frequent)
- HNF1A: type 1 diabetes mellitus 1 (OMIM:222100)
- GCK: permanent neonatal diabetes mellitus 1 (OMIM:606176); hyperinsulinemic hypoglycemia, familial, 3 (OMIM:602485, 1/5)
- PRSS1: hereditary chronic pancreatitis (OMIM:167800); Autosomal dominant hereditary chronic pancreatitis (ORPHA:676, occasional)
- IGHG2: Recurrent infections associated with rare immunoglobulin isotypes deficiency (ORPHA:183675, very rare)
- MT-CO2: MELAS syndrome (OMIM:540000); MELAS (ORPHA:550, frequent)
- MT-CO3: MELAS syndrome (OMIM:540000); MELAS (ORPHA:550, frequent)
- MT-ND4: MELAS (ORPHA:550, frequent)
- THRB: thyroid hormone resistance, generalized, autosomal recessive (OMIM:274300, 1/1)
- ACBD6 (acyl-CoA binding domain containing 6): neurodevelopmental disorder with progressive movement abnormalities (OMIM:620785, 1/45)
- TREX1: Aicardi-Goutières syndrome (ORPHA:51, occasional)
- APPL1: maturity-onset diabetes of the young type 14 (OMIM:616511)
- PRSS2: hereditary chronic pancreatitis (OMIM:167800); Autosomal dominant hereditary chronic pancreatitis (ORPHA:676, occasional)
- IARS1: Growth delay-intellectual disability-hepatopathy syndrome (ORPHA:541423, occasional)
- CASR: Autosomal dominant hereditary chronic pancreatitis (ORPHA:676, occasional)
- TMEM126B: Isolated complex I deficiency (ORPHA:2609, occasional)
- TYMS: Dyskeratosis congenita (ORPHA:1775, occasional)
- IGF1R: growth delay due to insulin-like growth factor I resistance (OMIM:270450)
- SNRPN: Prader-Willi syndrome due to maternal uniparental disomy of chromosome 15 (ORPHA:98754, occasional); Prader-Willi syndrome due to paternal deletion of 15q11q13 type 2 (ORPHA:177904, frequent); Prader-Willi syndrome due to paternal deletion of 15q11q13 type 1 (ORPHA:177901, frequent)
- MT-CYB: MELAS syndrome (OMIM:540000)
- OCA2: Prader-Willi syndrome due to maternal uniparental disomy of chromosome 15 (ORPHA:98754, occasional); Prader-Willi syndrome due to paternal deletion of 15q11q13 type 2 (ORPHA:177904, frequent); Prader-Willi syndrome due to paternal deletion of 15q11q13 type 1 (ORPHA:177901, frequent)
- BBS1: Bardet-Biedl syndrome 1 (OMIM:209900, 7/22)
- BMP2 (bone morphogenetic protein 2): hemochromatosis type 1 (OMIM:235200)
- SLC2A2: Fanconi-Bickel syndrome (ORPHA:2088, occasional)
- DNAJC3: Juvenile-onset diabetes mellitus-central and peripheral neurodegeneration syndrome (ORPHA:445062, frequent)
- RTEL1: Dyskeratosis congenita (ORPHA:1775, occasional)
- PALLD: Familial pancreatic carcinoma (ORPHA:1333, occasional)
- NDN: Prader-Willi syndrome due to maternal uniparental disomy of chromosome 15 (ORPHA:98754, occasional); Prader-Willi syndrome due to paternal deletion of 15q11q13 type 2 (ORPHA:177904, frequent); Prader-Willi syndrome due to paternal deletion of 15q11q13 type 1 (ORPHA:177901, frequent)
- EIF2S3: MEHMO syndrome (ORPHA:85282, occasional)
- GATA3: Hypoparathyroidism-sensorineural deafness-renal disease syndrome (ORPHA:2237, occasional)
- IL6: type 1 diabetes mellitus 1 (OMIM:222100)
- NDUFS2: Isolated complex I deficiency (ORPHA:2609, occasional)
- IL2RA: type 1 diabetes mellitus 10 (OMIM:601942)
- PIK3R1: SHORT syndrome (ORPHA:3163, frequent)
- GPR101: Acromegaly (ORPHA:963, frequent)
- MT-TF (mitochondrially encoded tRNA phenylalanine): MELAS syndrome (OMIM:540000); MELAS (ORPHA:550, frequent)
- LSM11: Aicardi-Goutières syndrome (ORPHA:51, occasional)
- FOXP1: FOXP1 Syndrome (ORPHA:391372, occasional)
- AIP: Acromegaly (ORPHA:963, frequent)
- FXN: Friedreich ataxia (ORPHA:95, occasional); Friedreich ataxia 1 (OMIM:229300)
- MT-TS1 (mitochondrially encoded tRNA serine 1 (UCN)): MELAS syndrome (OMIM:540000); MELAS (ORPHA:550, frequent)
- RNU7-1: Aicardi-Goutières syndrome (ORPHA:51, occasional)
- KDSR: Erythrokeratodermia variabilis (ORPHA:317, frequent)
- PALB2: Familial pancreatic carcinoma (ORPHA:1333, occasional)
- MLXIPL: Williams-Beuren syndrome (OMIM:194050, 75%)
- NDUFAF5: Isolated complex I deficiency (ORPHA:2609, occasional)
- NDUFS4: Isolated complex I deficiency (ORPHA:2609, occasional)
- ZNF668: neurodevelopmental disorder with poor growth, large ears, and dysmorphic facies (OMIM:620194, 1/3)
- IER3IP1: microcephaly, epilepsy, and diabetes syndrome 1 (OMIM:614231, 2/2)
- DNAJC21: Shwachman-Diamond syndrome (ORPHA:811, very rare)
- KCNJ11: maturity-onset diabetes of the young type 13 (OMIM:616329, 1/4)
- HLA-DRB1: Bullous pemphigoid (ORPHA:703, very frequent)
- USB1: Dyskeratosis congenita (ORPHA:1775, occasional)
- GCGR: GCGR-related hyperglucagonemia (ORPHA:438274)
- USP8: Cushing disease (ORPHA:96253, frequent)
- MKKS: Bardet-Biedl syndrome 6 (OMIM:605231, 4/7)
- NDUFAF1: Isolated complex I deficiency (ORPHA:2609, occasional)
- UBR1: Johanson-Blizzard syndrome (OMIM:243800); Johanson-Blizzard syndrome (ORPHA:2315, occasional)
- SPINK1: hereditary chronic pancreatitis (OMIM:167800)
- MEF2A: coronary artery disease, autosomal dominant, 1 (OMIM:608320, 1/13)
- APOE: Dysbetalipoproteinemia (ORPHA:412, frequent)
- SAMHD1: Aicardi-Goutières syndrome (ORPHA:51, occasional)
- SLC29A3 (solute carrier family 29 member 3): H syndrome (ORPHA:168569, occasional)
- CPA1: Autosomal dominant hereditary chronic pancreatitis (ORPHA:676, occasional)
- BRCA2: Familial pancreatic carcinoma (ORPHA:1333, occasional)
- CP: Aceruloplasminemia (ORPHA:48818, frequent); aceruloplasminemia (OMIM:604290)
- NDUFA6: Isolated complex I deficiency (ORPHA:2609, occasional)
- DNM1L: Autosomal dominant optic atrophy, classic form (ORPHA:98673, very rare)
- GATA6: heart defects, congenital, and other congenital anomalies (OMIM:600001)
- USP48: Cushing disease (ORPHA:96253, frequent)
- CTC1: Dyskeratosis congenita (ORPHA:1775, occasional)
- SARS2: hyperuricemia-pulmonary hypertension-renal failure-alkalosis syndrome (OMIM:613845, 3/3)
- AEBP1: Classical-like Ehlers-Danlos syndrome type 2 (ORPHA:536532, occasional)
- KRAS: Familial pancreatic carcinoma (ORPHA:1333, occasional)
- PPP1R15B: Primary microcephaly-mild intellectual disability-young-onset diabetes syndrome (ORPHA:391408, very frequent)
- NDP (norrin cystine knot growth factor NDP): Norrie disease (ORPHA:649, occasional)
- MAGEL2: Prader-Willi syndrome due to maternal uniparental disomy of chromosome 15 (ORPHA:98754, occasional); Prader-Willi syndrome due to paternal deletion of 15q11q13 type 2 (ORPHA:177904, frequent); Prader-Willi syndrome due to paternal deletion of 15q11q13 type 1 (ORPHA:177901, frequent)
- ZNRF3: Adrenocortical carcinoma (ORPHA:1501, frequent)
- XRCC4: short stature, microcephaly, and endocrine dysfunction (OMIM:616541)
- STAT1: autoimmune enteropathy and endocrinopathy - susceptibility to chronic infections syndrome (OMIM:614162, occasional)
- ELN: Williams-Beuren syndrome (OMIM:194050, 75%)
- PPARG: PPARG-related familial partial lipodystrophy (ORPHA:79083, very frequent)
- LIPE: LIPE-related familial partial lipodystrophy (OMIM:615980)
- CDH23: Cushing disease (ORPHA:96253, frequent)
- NDUFS6: Isolated complex I deficiency (ORPHA:2609, occasional)
- PDE4D: acrodysostosis 2 with or without hormone resistance (OMIM:614613, occasional)
- NDUFS7: Isolated complex I deficiency (ORPHA:2609, occasional)
- SLC19A2: Thiamine-responsive megaloblastic anemia syndrome (ORPHA:49827, very frequent); thiamine-responsive megaloblastic anemia syndrome (OMIM:249270, 7/7)
- MT-TS2: MELAS syndrome (OMIM:540000); MELAS (ORPHA:550, frequent)
- CDKN2A: Adrenocortical carcinoma (ORPHA:1501, frequent); Familial pancreatic carcinoma (ORPHA:1333, occasional)
- APOA5: hyperlipoproteinemia type V (OMIM:144650)
- TINF2: Dyskeratosis congenita (ORPHA:1775, occasional)
- SPOUT1: neurodevelopmental disorder with poor growth, seizures, and brain abnormalities (OMIM:621154, 1/1)
- TFR2: TFR2-related hemochromatosis (ORPHA:225123, occasional)
- NHP2: Dyskeratosis congenita (ORPHA:1775, occasional)
- MT-TH: MELAS syndrome (OMIM:540000); MELAS (ORPHA:550, frequent)
- CAV1: congenital generalized lipodystrophy type 3 (OMIM:612526)
- TWNK (twinkle mtDNA helicase): Autosomal dominant progressive external ophthalmoplegia (ORPHA:254892, very rare); progressive external ophthalmoplegia with mitochondrial DNA deletions, autosomal dominant 3 (OMIM:609286, occasional)
- MT-ND5: MELAS syndrome (OMIM:540000); MELAS (ORPHA:550, frequent)
- LEPR: obesity due to leptin receptor gene deficiency (OMIM:614963, very rare)

Genes in whose patients this phenotype was looked for and not seen (2):
- LAMB1 (laminin subunit beta 1): adult-onset leukoencephalopathy without lacunae (OMIM:621424, 0/5)
- RNU6ATAC : Mendez-Johnson immunoneurologic syndrome (OMIM:621585, 0/1)

Further genes annotated to more specific terms (169):
ABCC8 ADA2 ADIPOQ AIRE AKT2 ALMS1 AMACR AR BAZ1B BBIP1 BBS10 BBS12 BBS4 BBS5 BBS7 BBS9 BLK BSCL2 BUD23 CARS1 CAT CBLB CD274 CEL CELA2A
CEP19 CEP290 CFAP418 CIDEC CLCNKB CLIP2 CNBP CNOT1 CORIN COX18 CPE CTLA4 CYP19A1 DLK1 DMXL2 DNAJC30 DNASE2 DNMT1 DUT DYRK1B EDA EDA2R EIF2AK3 EIF4H ENPP1
FBN1 FDXR FKBP6 FLT1 FOXP3 GFM2 GLRX5 GOSR2 GPD2 GPR35 GTF2I GTF2IRD1 GTF2IRD2 HERC2 HLA-DQA1 HMGA1 HR HYMAI IFT172 IFT27 IFT74 IGF2BP2 IL18BP INSR IRS1
IRS2 ITCH KCTD1 KLF11 LEP LIG4 LIMK1 LIPC LMF1 LRBA LRP6 LZTFL1 MAFA MANF MAPK8IP1 MC4R MEG3 MEN1 METTL27 MIA3 MICU1 MKRN3 MKRN3-AS1 MKS1 MMP14
MMP2 MOG MPV17 MST1 MT-TE MTNR1B NAF1 NCF1 NEK8 NEUROD1 NEUROG3 NPAP1 NPHP1 NPHP3 PCBD1 PCNT PCYT1A PDCD1 PDX1 PEX10 PI4KA PLAAT3 PLAGL1 PLCD1 PLIN1
PNPLA6 POLA1 POLR3A PPP1R3A PPP2R5C PSTPIP1 PTPN1 PWAR1 PWRN1 RETN RFC2 RNU6ATAC RTL1 SCAPER SCLT1 SDCCAG8 SEMA4D SIM1 SIN3A SLC12A3 SLC30A8 SLC37A4 SNHG14 SNORD115-1 SNORD116-1
SPI1 STAT3 STOX1 STUB1 STX1A TBL2 TCF4 TCF7L2 TKT TLR8 TMEM270 TRIM32 TTC7A TTC8 VPS37D WDPCP ZFP57 ZMPSTE24 ZNF808
